diencephalon gland
Mus musculus, Alliance of Genome Resources curated wild-type expression

Identifier: EMAPA:16897
Parent terms: is a gland; part of diencephalon
Child terms with annotated genes: future neurohypophysis (41)
Aspect: anatomical structure

Genes expressed here (7):
- Pou3f4 (POU domain, class 3, transcription factor 4): (TS17, RNA in situ) PMID:8543156
- Pou3f2 (POU domain, class 3, transcription factor 2): (TS17, RNA in situ) PMID:8543156
- Pou3f3 (POU domain, class 3, transcription factor 3): (TS17, RNA in situ) PMID:8543156
- Gja1 (gap junction protein, alpha 1): (TS20, immunohistochemistry) PMID:1315676
- Pou3f1 (POU domain, class 3, transcription factor 1): (TS17, RNA in situ) PMID:8543156
- Zdhhc2 (zinc finger, DHHC domain containing 2): (TS23, RNA in situ) PMID:21267068
- Fgf8 (fibroblast growth factor 8): (TS15, RNA in situ) PMID:7768185

Further genes annotated to more specific terms (39):
Bmp4, Cdkn1c, Col2a1, Crabp2, Dtna, Epha2, Fgf10, Fzd5, Gpc4, Hs6st1, Id1, Id2, Id3, Id4, Lama1, Lamb1, Lhx3, Lhx4, Maf, Necab2, Nkx2-1, Notch2, Olig2, Otx2, Peg3,
Rax, Scube1, Six6, Smad1, Sort1, Spred2, Stra6, Tbx2, Tbx3, Tgfb2, Tspyl2, Usp8, Wnt11, Wnt16
